# recombinase activator activity

Organism: Candida dubliniensis CD36
Source: Gene Ontology annotations
Aspect: molecular function
Evidence codes: IEA electronic annotation

Binds to and increases the activity of a recombinase.

Genes annotated directly (1):
- CD36_32900 (uncharacterized protein): enables, IEA

Identifier: GO:0120230
Parent terms: is a enzyme activator activity
